# Progenitor cell, Brain

Organism: Homo sapiens
Source: CellMarker 2.0
Tissue: Brain
Condition: normal

Marker genes (15):
- nestin: experiment (PMID 34061592)
- FOS (Fos proto-oncogene, AP-1 transcription factor subunit): experiment (PMID 34059796)
- RPLP0 (ribosomal protein lateral stalk subunit P0): experiment (PMID 35245443)
- Pax-6: experiment (PMID 34061592)
- MKI67 (marker of proliferation Ki-67): experiment (PMID 34259569)
- EMX1 (empty spiracles homeobox 1): experiment (PMID 31168097)
- SOX2 (SRY-box transcription factor 2): experiment (PMID 34259569)
- PAX6 (paired box 6): experiment (PMID 34259569)
- MSI1 (musashi RNA binding protein 1): experiment (PMID 34059796)
- NKX2-1 (NK2 homeobox 1): experiment (PMID 31974223)
- EOMES (eomesodermin): reported as TBR2; experiment (PMID 33731928, 34624206)
- VIM (vimentin): experiment (PMID 33723434)
- NGFR (nerve growth factor receptor): reported as CD271; experiment (PMID 35210419)
- FOXG1 (forkhead box G1): experiment (PMID 34624206)
- SOX10 (SRY-box transcription factor 10): experiment (PMID 35210419)

Cell Ontology: CL:0011026
Papers: Individual brain organoids reproducibly form cell diversity of the human cerebral cortex. Nature 2019 (PMID 31168097) | Chromatin accessibility dynamics in a model of human forebrain development. Science (New York, N.Y.) 2020 (PMID 31974223) | Single-cell atlas of early human brain development highlights heterogeneity of human neuroepithelial cells and early radial glia. Nature neuroscience 2021 (PMID 33723434) | Primate cell fusion disentangles gene regulatory divergence in neurodevelopment. Nature 2021 (PMID 33731928) | Reduced adult neurogenesis is associated with increased macrophages in the subependymal zone in schizophrenia. Molecular psychiatry 2021 (PMID 34059796) | Molecular Features of the Measles Virus Viral Fusion Complex That Favor Infection and Spread in the Brain. mBio 2021 (PMID 34061592) | Gene-Environment Interactions in Developmental Neurotoxicity: a Case Study of Synergy between Chlorpyrifos and CHD8 Knockout in Human BrainSpheres. Environmental health perspectives 2021 (PMID 34259569) | A cis-acting structural variation at the ZNF558 locus controls a gene regulatory network in human brain development. Cell stem cell 2021 (PMID 34624206)
